Organism: Danio rerio
Source: FishEnrichr library GO Cellular Component 2018
Set type: genes annotated to a Gene Ontology cellular component

Genes (16):
- aplf (aprataxin and PNKP like factor)
- hus1 (HUS1 checkpoint clamp component)
- rpa3 (replication protein A3)
- polh (polymerase (DNA directed), eta)
- parp3 (poly (ADP-ribose) polymerase family, member 3)
- smarcad1b (SNF2 related chromatin remodeling ATPase with DExD box 1b)
- wrn (WRN RecQ like helicase)
- rad50 (RAD50 homolog, double strand break repair protein)
- rnf8 (ring finger protein 8, E3 ubiquitin protein ligase)
- vcp (valosin containing protein)
- smarcad1a (SNF2 related chromatin remodeling ATPase with DExD box 1a)
- rbbp8 (retinoblastoma binding protein 8)
- rnf169 (ring finger protein 169)
- rnf168 (ring finger protein 168)
- si:ch1073-147h9
- mre11a (MRE11 homolog A, double strand break repair nuclease)

Set: site of double-strand break (GO:0035861)
